juvenile Paget disease
Homo sapiens, GenCC gene-disease validity submissions

Identifier: MONDO:0009394

Genes (1):
- TNFRSF11B (TNF receptor superfamily member 11b): strong (autosomal recessive, Labcorp Genetics (formerly Invitae)) PMID:9647741 PMID:14672344; supportive (autosomal recessive, Orphanet) PMID:12124406; strong (autosomal recessive, PanelApp Australia) PMID:14672344
